Organism: Mus musculus
Source: CellMarker 2.0
Tissue: Retina
Condition: normal

Marker genes (1):
- Tfap2b (transcription factor AP-2 beta): experiment (PMID 34783308)

Cell type: Stroma 2 cell, Retina
Papers: A transcriptome atlas of the mouse iris at single-cell resolution defines cell types and the genomic response to pupil dilation. eLife 2021 (PMID 34783308)
